Gene set: TG(14:1(9Z)/18:1(11Z)/20:3(5Z,8Z,11Z))
Species: Homo sapiens
Database: Harmonizome dataset HMDB Metabolites of Enzymes
Link: http://www.hmdb.ca/metabolites/HMDB47936
Set type: metabolite
Association: protein-metabolite associations by manual literature curation
Measurement: association by literature curation

Genes (34):
APOA1, APOA4, APOA5, APOB, APOC3, APOE, CD36, CEL, CES1, CETP, CPT1A, CPT1B, CPT2, DGAT1, DGAT2, LIPA, LIPC, LIPE, LIPF, LIPG, LPL, MGLL, MOGAT1, MOGAT2, MOGAT3,
MTTP, P4HB, PLB1, PNLIP, PNLIPRP1, PNLIPRP2, PNPLA3, PNPLA4, SLC27A1
